Glycogen Metabolism
Mus musculus, miEAA, miRPathDB WikiPathways mature

microRNAs (1):
mmu-miR-1a-3p
